Organism: Caenorhabditis elegans
Source: WormBase phenotype annotations

Genes whose perturbation gives this phenotype (3):
- emb-23: (allele) WB:WBVar00145375
- lin-48 (Transcription factor ovo-like homolog lin-48): (allele) WBPaper00003719
- lin-49 (Protein lin-49): (allele) WBPaper00003719

Phenotype: cell division variant male
Any variation that alters the physical partitioning and separation of a cell into daughter cells in male animals compared to control.
Identifier: WBPhenotype:0001299
Parent terms: is a cell division variant
